Gene set: LINC00837
Species: Homo sapiens
Database: Enrichr library lncHUB lncRNA Co-Expression
Set type: genes whose expression correlates most with the named gene across public RNA-seq samples
Resource: https://amp.pharm.mssm.edu/lnchub/

Genes (100):
- ZNF676 (zinc finger protein 676)
- GIP (gastric inhibitory polypeptide)
- NANOG (Nanog homeobox)
- SPATA22 (spermatogenesis associated 22)
- OOEP (oocyte expressed protein)
- TET1 (tet methylcytosine dioxygenase 1)
- NANOS3 (nanos C2HC-type zinc finger 3)
- KLRG2 (killer cell lectin like receptor G2)
- ZNF99 (zinc finger protein 99)
- DAZL (deleted in azoospermia like)
- ZNF705B (zinc finger protein 705B)
- AEN (apoptosis enhancing nuclease)
- C19orf85 (chromosome 19 open reading frame 85)
- MYBL2 (MYB proto-oncogene like 2)
- RFWD3 (ring finger and WD repeat domain 3)
- GPHA2 (glycoprotein hormone subunit alpha 2)
- TENT5B (terminal nucleotidyltransferase 5B)
- SPMIP9 (sperm microtubule inner protein 9)
- ZNF490 (zinc finger protein 490)
- CPEB1 (cytoplasmic polyadenylation element binding protein 1)
- DPPA5 (developmental pluripotency associated 5)
- NLRP9 (NLR family pyrin domain containing 9)
- ZNF705EP (zinc finger protein 705E, pseudogene)
- ZNF723 (zinc finger protein 723)
- ZNF705D (zinc finger protein 705D)
- KHDC3L (KH domain containing 3 like, subcortical maternal complex member)
- MSH2 (mutS homolog 2)
- ANHX (anomalous homeobox)
- DDX4 (DEAD-box helicase 4)
- ZBTB39 (zinc finger and BTB domain containing 39)
- ZNF578 (zinc finger protein 578)
- CLEC4D (C-type lectin domain family 4 member D)
- ERCC6L (ERCC excision repair 6 like DNA helicase)
- PHC1 (polyhomeotic homolog 1)
- ZAN (zonadhesin)
- TPTE (transmembrane phosphatase with tensin homology)
- L1TD1 (LINE1 type transposase domain containing 1)
- DDX43 (DEAD-box helicase 43)
- ERVW-1 (endogenous retrovirus group W member 1, envelope)
- OR7E24 (olfactory receptor family 7 subfamily E member 24)
- TMEM170A (transmembrane protein 170A)
- ZFP42 (ZFP42 zinc finger protein)
- ZNF534 (zinc finger protein 534)
- RPL10L (ribosomal protein L10 like)
- TCL1B (TCL1 family AKT coactivator B)
- HYAL4 (hyaluronidase 4)
- FAM222B (family with sequence similarity 222 member B)
- RPGRIP1 (RPGR interacting protein 1)
- PIWIL2 (piwi like RNA-mediated gene silencing 2)
- HELLS (helicase, lymphoid specific)
- ZNF729 (zinc finger protein 729)
- NSMAF (neutral sphingomyelinase activation associated factor)
- TCL1A (TCL1 family AKT coactivator A)
- NANOGP8 (Nanog homeobox retrogene P8)
- SALL4 (spalt like transcription factor 4)
- PIM2 (Pim-2 proto-oncogene, serine/threonine kinase)
- ELAVL2 (ELAV like RNA binding protein 2)
- PHTF2 (putative homeodomain transcription factor 2)
- WNT8A (Wnt family member 8A)
- FAM124B (family with sequence similarity 124 member B)
- TSPYL6 (TSPY like 6)
- ZNF492 (zinc finger protein 492)
- POU5F1B (POU class 5 homeobox 1B)
- RBMXL2 (RBMX like 2)
- HERC5 (HECT and RLD domain containing E3 ubiquitin protein ligase 5)
- KLHL18 (kelch like family member 18)
- ZNF98 (zinc finger protein 98)
- LUZP4 (leucine zipper protein 4)
- DMRT1 (doublesex and mab-3 related transcription factor 1)
- TERB1 (telomere repeat binding bouquet formation protein 1)
- TBPL2 (TATA-box binding protein like 2)
- NR6A1 (nuclear receptor subfamily 6 group A member 1)
- HIC2 (HIC ZBTB transcriptional repressor 2)
- WDR62 (WD repeat domain 62)
- POU5F1 (POU class 5 homeobox 1)
- IQCF1 (IQ motif containing F1)
- TUBB8 (tubulin beta 8 class VIII)
- VRTN (vertebrae development associated)
- USP6 (ubiquitin specific peptidase 6)
- G2E3 (G2/M-phase specific E3 ubiquitin protein ligase)
- REDIC1 (regulator of DNA class I crossover intermediates 1)
- RNF17 (ring finger protein 17)
- ALPL (alkaline phosphatase, biomineralization associated)
- PTPN12 (protein tyrosine phosphatase non-receptor type 12)
- DCAF4L2 (DDB1 and CUL4 associated factor 4 like 2)
- SOCS4 (suppressor of cytokine signaling 4)
- HDGFL1 (HDGF like 1)
- RBMXL3 (RBMX like 3)
- WDHD1 (WD repeat and HMG-box DNA binding protein 1)
- IL12B (interleukin 12B)
- VENTX (VENT homeobox)
- ZNF716 (zinc finger protein 716)
- ZNF728 (zinc finger protein 728)
- MKRN1 (makorin ring finger protein 1)
- PRR23A (proline rich 23A)
- BEND3 (BEN domain containing 3)
- AKAP3 (A-kinase anchoring protein 3)
- SLC66A3 (solute carrier family 66 member 3)
- DCAF4L1 (DDB1 and CUL4 associated factor 4 like 1)
- RAB15 (RAB15, member RAS oncogene family)
